Organism: Saccharomyces cerevisiae S288C
Source: Alliance of Genome Resources disease annotations
Evidence codes: IEA electronic annotation; ISS sequence or structural similarity

Associated genes (1):
- ATP12 (ATP synthase complex assembly protein ATP12): implicated via orthology, IEA based on ATPAF2 (Hsa) | implicated, ISS based on ATPAF2 (Hsa) PMID:19933271

Disease: mitochondrial complex V (ATP synthase) deficiency nuclear type 1
A mitochondrial complex V (ATP synthase) deficiency that has material basis in mutation in the ATPAF2 gene on chromosome 17p11.
Identifier: DOID:0050768
Synonyms: ATPAF2-related condition; MC5DN1; mitochondrial complex V (ATP synthase) deficiency, ATPAF2 type
Parent terms: is a mitochondrial complex V (ATP synthase) deficiency
